Organism: Mus musculus
Source: Rat Genome Database disease ontology annotations
Evidence codes: IAGP association of genotype and phenotype; ISO sequence orthology

Genes annotated directly (1):
- Prph2 (peripherin 2): IAGP from MouseDO; ISO from OMIM; ISO from ClinVar PMID:11139241

Disease: patterned macular dystrophy 1
A patterned macular dystrophy characterized by bilateral accumulation of pigmented or yellowish material at the level of the retinal pigment epithelium in lesions that resemble the wings of a butterfly that has material basis in heterozygous mutation in the PRPH2 gene on chromosome 6p21.
Identifier: DOID:0060866
Synonyms: butterfly-shaped pigmentary maculary dystrophy 1; MDPT1
Parent terms: is a patterned macular dystrophy
